GOBP_POSITIVE_REGULATION_OF_TRANSLATIONAL_ELONGATION
Homo sapiens, MSigDB 2026.2.Hs, GO biological process

positive regulation of translational elongation

Exact source: GO:0045901

Members (6):
- EEF1AKMT1 (EEF1A lysine methyltransferase 1)
- EEF1AKMT2 (EEF1A lysine methyltransferase 2)
- EEF2KMT (eukaryotic elongation factor 2 lysine methyltransferase)
- EIF5A (eukaryotic translation initiation factor 5A)
- SMYD5 (SMYD family member 5)
- USP16 (ubiquitin specific peptidase 16)
